Organism: Homo sapiens
Source: Harmonizome dataset GO Cellular Component Annotations 2023
Set type: cellular component
Association: gene-cellular component associations from curated gene annotations
Measurement: association by literature curation

Genes (65):
- CABS1 (calcium binding protein, spermatid associated 1)
- MROH2B (maestro heat like repeat family member 2B)
- KIAA1210 (KIAA1210)
- PPFIA3 (PPFI scaffold protein A3)
- CATSPER4 (cation channel sperm associated 4)
- PRSS55 (serine protease 55)
- DYNLT4 (dynein light chain Tctex-type 4)
- TCP11 (t-complex 11)
- DKKL1 (dickkopf like acrosomal protein 1)
- SPACA3 (sperm acrosome associated 3)
- ENKUR (enkurin, TRPC channel interacting protein)
- CFAP65 (cilia and flagella associated protein 65)
- SPACDR (sperm acrosome developmental regulator)
- CATSPER3 (cation channel sperm associated 3)
- SPESP1 (sperm equatorial segment protein 1)
- ZPBP2 (zona pellucida binding protein 2)
- GLIPR1L1 (GLIPR1 like 1)
- ACTL9 (actin like 9)
- SERPINA5 (serpin family A member 5)
- TMEM95 (transmembrane protein 95)
- NXF2 (nuclear RNA export factor 2)
- PRSS37 (serine protease 37)
- LRGUK (leucine rich repeats and guanylate kinase domain containing)
- PATE4 (prostate and testis expressed 4)
- IQCF1 (IQ motif containing F1)
- CFAP119 (cilia and flagella associated protein 119)
- FAM170B (family with sequence similarity 170 member B)
- IFT20 (intraflagellar transport 20)
- TRIM36 (tripartite motif containing 36)
- TCP11X1 (t-complex 11 family, X-linked 1)
- IQUB (IQ motif and ubiquitin domain containing)
- LYZL4 (lysozyme like 4)
- PCSK4 (proprotein convertase subtilisin/kexin type 4)
- ACRBP (acrosin binding protein)
- CCDC136 (coiled-coil domain containing 136)
- SPACA5 (sperm acrosome associated 5)
- DPEP3 (dipeptidase 3)
- SPATA1 (spermatogenesis associated 1)
- KNL1 (kinetochore scaffold 1)
- SPAG6 (sperm associated antigen 6)
- ZPBP (zona pellucida binding protein)
- VPS13B (vacuolar protein sorting 13 homolog B)
- SPACA1 (sperm acrosome associated 1)
- SLC9A8 (solute carrier family 9 member A8)
- CXADR (CXADR cell adhesion molecule)
- SPACA7 (sperm acrosome associated 7)
- PRKACA (protein kinase cAMP-activated catalytic subunit alpha)
- TEKT3 (tektin 3)
- IZUMO1 (izumo sperm-oocyte fusion 1)
- SEPTIN14 (septin 14)
- RAB6A (RAB6A, member RAS oncogene family)
- SCNN1A (sodium channel epithelial 1 subunit alpha)
- IL4I1 (interleukin 4 induced 1)
- PLA2G10 (phospholipase A2 group X)
- SPACA9 (sperm acrosome associated 9)
- SPINK2 (serine peptidase inhibitor Kazal type 2)
- VDAC2 (voltage dependent anion channel 2)
- LYZL6 (lysozyme like 6)
- SPAG17 (sperm associated antigen 17)
- LY6K (lymphocyte antigen 6 family member K)
- SPAM1 (sperm adhesion molecule 1)
- CCDC62 (coiled-coil domain containing 62)
- ACTL7A (actin like 7A)
- RAB2B (RAB2B, member RAS oncogene family)
- TEX101 (testis expressed 101)

Gene list: acrosomal vesicle
A structure in the head of a spermatozoon that contains acid hydrolases, and is concerned with the breakdown of the outer membrane of the ovum during fertilization. It lies just beneath the plasma membrane and is derived from the lysosome. (Gene Ontology, GO_0001669)
Link: http://amigo.geneontology.org/amigo/term/GO:0001669
